Organism: Homo sapiens
Source: CellMarker 2.0
Tissue: Kidney
Condition: normal

Marker genes (18):
- ANPEP (alanyl aminopeptidase, membrane): reported as CD13; experiment (PMID 23799132)
- CD34 (CD34 molecule): experiment (PMID 11485913)
- CDH1 (cadherin 1): experiment (PMID 32161259)
- CLDN7 (claudin 7): experiment (PMID 23769837)
- CTNNB1 (catenin beta 1): experiment (PMID 10852347)
- Cytokeratin: experiment (PMID 9124399)
- Cytokeratin-18: experiment (PMID 10852347)
- E-cadherin: experiment (PMID 10852347, 9124399)
- EPCAM (epithelial cell adhesion molecule): experiment (PMID 32161258)
- MCAB51: experiment (PMID 2992716)
- MME (membrane metalloendopeptidase): reported as CD10; experiment (PMID 23799132)
- N-cadherin: experiment (PMID 10852347)
- Occludin: experiment (PMID 10852347)
- PAX2 (paired box 2): experiment (PMID 23769837)
- TEK (TEK receptor tyrosine kinase): reported as TIE-2; experiment (PMID 11485913)
- TJP1 (tight junction protein 1): reported as ZO-1; experiment (PMID 10852347, 9124399)
- TJP2 (tight junction protein 2): experiment (PMID 10852347)
- Vimentin: experiment (PMID 10852347)

Cell type: Epithelial cell, Kidney
Cell Ontology: CL:0000066
Papers: Presence of a novel epithelial antigen on rat cerebellar cell lines as detected by a monoclonal antibody. Brain research 1985 (PMID 2992716) | Met -/- kidneys express epithelial cells that chemotax and form tubules in response to EGF receptor ligands. The American journal of physiology 1997 (PMID 9124399) | Characterization of JOK-1, a human gastric epithelial cell line. In vitro cellular & developmental biology. Animal 2000 (PMID 10852347) | Proliferation and remodeling of the peritubular microcirculation after nephron reduction: association with the progression of renal lesions. The American journal of pathology 2001 (PMID 11485913) | Cells of renin lineage are progenitors of podocytes and parietal epithelial cells in experimental glomerular disease. The American journal of pathology 2013 (PMID 23769837) | Isolation and characterization of a primary proximal tubular epithelial cell model from human kidney by CD10/CD13 double labeling. PloS one 2013 (PMID 23799132) | Establishing the flow cytometric assessment of myeloid cells in kidney ischemia/reperfusion injury. Cytometry. Part A : the journal of the International Society for Analytical 2013 (PMID 24265261) | An organoid biobank for childhood kidney cancers that captures disease and tissue heterogeneity. Nature communications 2020 (PMID 32161258)
